# idiopathic pulmonary fibrosis

Organism: Mus musculus
Source: Rat Genome Database disease ontology annotations
Evidence codes: EXP inferred from experiment; IAGP association of genotype and phenotype; IEP expression pattern; IMP mutant phenotype; ISO sequence orthology

A pulmonary fibrosis that is characterized by scarring of the lung characterized by stiffness in the lungs and makes it difficult to breathe.

Genes annotated directly (76):
- Klrk1 (killer cell lectin-like receptor subfamily K, member 1): ISO PMID:19363685
- Apoa1 (apolipoprotein A-I): ISO PMID:20463180
- Fam13a (family with sequence similarity 13, member A): ISO from CTD PMID:23583980
- Parp1 (poly (ADP-ribose) polymerase family, member 1): ISO PMID:23260200
- Slc40a1 (solute carrier family 40 (iron-regulated transporter), member 1): severity, ISO PMID:34790776
- Chi3l1 (chitinase 3 like 1): treatment, ISO PMID:35222369
- Smad6 (SMAD family member 6): ISO PMID:31874165
- Tnf (tumor necrosis factor): IAGP from MouseDO; ISO from CTD PMID:8473757
- Mmp1b (matrix metallopeptidase 1b (interstitial collagenase)): ISO PMID:18447576
- Tfpi (tissue factor pathway inhibitor): severity, ISO PMID:10946084
- Serpine2 (serine (or cysteine) peptidase inhibitor, clade E, member 2): ISO PMID:25199049
- Hspa1a (heat shock protein family A (Hsp70) member 1A): susceptibility, ISO PMID:26496868
- Thbd (thrombomodulin): severity, ISO PMID:20418386
- Ctss (cathepsin S): disease progression, ISO PMID:27490795
- Il2ra (interleukin 2 receptor, alpha chain): ISO PMID:21309737
- Fas (Fas cell surface death receptor): IMP PMID:15148335
- Mmp3 (matrix metallopeptidase 3): ISO PMID:21871427; ISO from CTD PMID:28434932
- Dsp (desmoplakin): ISO from CTD PMID:23583980
- Cxcl14 (C-X-C motif chemokine ligand 14): severity, ISO PMID:34790776
- St14 (suppression of tumorigenicity 14 (colon carcinoma)): ISO from CTD PMID:26599507
- Ep300 (E1A binding protein p300): ISO PMID:30119248 | treatment, ISO PMID:30119248
- Ccr3 (C-C motif chemokine receptor 3): severity, ISO PMID:34790776
- Stat3 (signal transducer and activator of transcription 3): ISO PMID:22684844; ISO from CTD PMID:30481203
- Gper1 (G protein-coupled estrogen receptor 1): ISO from CTD PMID:30165855
- Ackr1 (atypical chemokine receptor 1): ISO PMID:38937456
- Hba-a2 (hemoglobin alpha, adult chain 2): ISO PMID:20836851
- Ptgs2 (prostaglandin-endoperoxide synthase 2): ISO PMID:14511257; ISO PMID:20203246; ISO PMID:21319594
- Dpp9 (dipeptidylpeptidase 9): ISO from CTD PMID:23583980
- Hif1a (hypoxia inducible factor 1, alpha subunit): ISO from CTD PMID:28434932
- Rnase2a (ribonuclease, RNase A family, 2A (liver, eosinophil-derived neurotoxin)): severity, ISO PMID:34790776
- Mmp1a (matrix metallopeptidase 1a (interstitial collagenase)): ISO PMID:18447576
- Chit1 (chitinase 1): ISO PMID:17631992; ISO PMID:22826322; ISO PMID:35122869; 1 more | treatment, IEP PMID:33078933; ISO PMID:35222369
- Ehmt2 (euchromatic histone lysine N-methyltransferase 2): ISO PMID:24652950
- Il1rl1 (interleukin 1 receptor-like 1): ISO PMID:14555548
- Sftpc (surfactant associated protein C): ISO from CTD; ISO from ClinVar PMID:14735158
- Muc1 (mucin 1, transmembrane): ISO PMID:22963039
- Tert (telomerase reverse transcriptase): ISO from ClinVar PMID:15814878; ISO from CTD PMID:17392301; ISO PMID:17392301
- Mapt (microtubule-associated protein tau): susceptibility, ISO PMID:39425105
- Cxcl5 (C-X-C motif chemokine ligand 5): ISO PMID:11751193; ISO PMID:20137269
- Hba-a1 (hemoglobin alpha, adult chain 1): ISO PMID:20836851
- Stn1 (STN1, CST complex subunit): ISO from CTD PMID:23583980
- F3 (coagulation factor III, tissue factor): ISO PMID:10946084
- Rora (RAR-related orphan receptor alpha): ameliorates, ISO PMID:34790776
- Ddr1 (discoidin domain receptor family, member 1): ISO PMID:30119248 | treatment, ISO PMID:30119248
- Wnt5a (WNT family member 5A): ISO from CTD PMID:28726637
- Terc (telomerase RNA component): ISO from CTD PMID:17392301
- Plau (plasminogen activator, urokinase): ISO from CTD PMID:18491991
- Brd4 (bromodomain containing 4): ISO PMID:23759512
- Hspa1b (heat shock protein family A (Hsp70) member 1B): susceptibility, ISO PMID:26496868
- Muc5b (mucin 5, subtype B, tracheobronchial): ISO from ClinVar PMID:21506741; ISO from CTD PMID:23583980
- Fgfr2 (fibroblast growth factor receptor 2): ISO PMID:29722558
- Trpa1 (transient receptor potential cation channel, subfamily A, member 1): treatment, IEP PMID:38635081
- Fosl2 (fos-like antigen 2): IAGP from MouseDO
- Crlf2 (cytokine receptor-like factor 2): ISO PMID:24081992
- Smad2 (SMAD family member 2): ISO PMID:31874165
- Parn (poly(A)-specific ribonuclease (deadenylation nuclease)): ISO from CTD PMID:25848748
- Atp11a (ATPase, class VI, type 11A): ISO from CTD PMID:23583980
- Cftr (CF transmembrane conductance regulator): ISO from ClinVar PMID:10639207
- Mir184 (microRNA 184): ISO PMID:31874165
- H2-Eb1 (histocompatibility 2, class II antigen E beta): susceptibility, ISO PMID:21373184
- Ear1 (eosinophil-associated, ribonuclease A family, member 1): severity, ISO PMID:34790776
- Cflar (CASP8 and FADD-like apoptosis regulator): ISO PMID:22582174
- Fasl (Fas ligand): IMP PMID:15148335
- Ntrk2 (neurotrophic tyrosine kinase, receptor, type 2): ISO PMID:21330466
- Chia1 (chitinase, acidic 1): ISO PMID:35122869
- Mir31 (microRNA 31): ISO PMID:31874165
- Pot1a (protection of telomeres 1A): IAGP from MouseDO
- Ccl12 (C-C motif chemokine ligand 12): EXP from CTD PMID:28434932
- Rtel1 (regulator of telomere elongation helicase 1): ISO from CTD PMID:25848748
- Hspa1l (heat shock protein 1-like): susceptibility, ISO PMID:26496868
- Tslp (thymic stromal lymphopoietin): ISO PMID:24081992
- Hbb-b1 (hemoglobin, beta adult major chain): ISO PMID:20836851
- Setd2 (SET domain containing 2): exacerbates, ISO PMID:33533494
- Akt1 (Akt serine/threonine kinase 1): ISO PMID:31874165
- Esr1 (estrogen receptor 1 (alpha)): ISO from CTD PMID:30165855
- Ythdf1 (YTH N6-methyladenosine RNA binding protein 1): ISO from CTD PMID:37742376

Identifier: DOID:0050156
Synonyms: cryptogenic fibrosing alveolitis; familial idiopathic pulmonary fibrosis; fibrocystic pulmonary dysplasia; fibrocystic pulmonary dysplasias; Idiopathic Fibrosing Alveolitis, Chronic Form; idiopathic pulmonary fibroses
Parent terms: is a autosomal dominant disease; is a pulmonary fibrosis
